NAD(P)HX epimerase activity
Caenorhabditis elegans, Gene Ontology annotations

Catalysis of the reactions: (6R)-NADHX = (6S)-NADHX and (6R)-NADPHX = (6S)-NADPHX.

Identifier: GO:0052856
Parent terms: is a racemase and epimerase activity
Aspect: molecular function
Evidence codes: IBA biological aspect of ancestor; IEA electronic annotation

Genes annotated directly (1):
- Y18D10A.3 (NAD(P)H-hydrate epimerase): enables, IEA; IBA
